Set: BRAF53-BRCA2 complex
Species: Homo sapiens
Database: Harmonizome dataset CORUM Protein Complexes
Link: http://mips.helmholtz-muenchen.de/genre/proj/corum/complexdetails.html?id=871
Set type: protein complex
Association: protein-protein complex associations from curated complexes
Measurement: association by literature curation

Genes (7):
BRCA2, HDAC1, HDAC2, HMG20B, KDM1A, PHF21A, RCOR1
